Organism: Homo sapiens
Source: RegNetwork

Targets (10):
CEBPB, ELF3, FOXJ3, KISS1, MED13, MED9, NCOA6, PUM2, TXNIP, WDTC1

Regulator: MED23 (mediator complex subunit 23)
